microRNA set: TGFB1
Species: Homo sapiens
Database: miEAA, miRTarBase mature

microRNAs (23):
hsa-miR-15b-5p, hsa-miR-675-5p, hsa-miR-422a, hsa-miR-19b-3p, hsa-miR-106a-5p, hsa-miR-93-5p, hsa-miR-130a-3p, hsa-miR-29b-1-5p, hsa-miR-744-5p, hsa-miR-29b-3p, hsa-miR-21-5p, hsa-miR-633, hsa-miR-144-3p, hsa-miR-185-5p, hsa-miR-122-5p, hsa-miR-663a, hsa-miR-590-5p, hsa-miR-574-3p, hsa-miR-324-3p, hsa-miR-24-3p, hsa-miR-146a-5p, hsa-miR-211-5p, hsa-miR-17-5p
